# CADMIUM DICHLORIDE

Organism: Homo sapiens
Source: DGIdb

Targets (11):
- ALDH1A1 (aldehyde dehydrogenase 1 family member A1): DTC
- ALOX12 (arachidonate 12-lipoxygenase, 12S type): DTC
- ALOX15 (arachidonate 15-lipoxygenase): DTC
- APEX1 (apurinic/apyrimidinic endodeoxyribonuclease 1): DTC
- AR (androgen receptor): DTC
- ESR1 (estrogen receptor 1): DTC
- HPGD (15-hydroxyprostaglandin dehydrogenase): DTC
- NFE2L2 (NFE2 like bZIP transcription factor 2): DTC
- RECQL (RecQ like helicase): DTC
- RORC (RAR related orphan receptor C): DTC
- TP53 (tumor protein p53): DTC
